abnormal vitamin or vitamin cofactor metabolism
Mus musculus (genes given as human orthologs), Harmonizome dataset MPO Gene-Phenotype Associations

any anomaly in the chemical reactions and pathways involving a vitamin or cofactor, including metabolic, catabolic and biosynthetic processes (Mammalian Phenotype Ontology, MP_0013274)

Link: http://www.informatics.jax.org/searches/Phat.cgi?id=MP:0013274
Set type: phenotype
Association: gene-phenotype associations from phenotyping studies of knockout mice
Measurement: association by various assays depending on phenotype

Genes (11):
ADH1C ADH7 ALDH1A2 DHRS3 LRAT PLIN2 RBP1 RDH10 RPE65 STRA6 TTR
